Organism: Xenopus tropicalis
Source: Gene Ontology annotations
Aspect: biological process
Evidence codes: IBA biological aspect of ancestor

Genes annotated directly (1):
- unc13d (unc-13 homolog D): involved in, IBA

Further genes annotated to more specific terms (154):
abcb11.2, cadps, cadps2, cdk16, cel, cel.2, chrm1, chrm3, chrm5, copg1, copg2, cplx1, cplx2, cplx4, doc2a, doc2b, erp29, exoc1, exoc2, exoc3, exoc3l1, exoc3l2, exoc3l4, exoc4, exoc5,
exoc6, exoc6b, exoc7, exoc8, fam3b, herpud2, hnf1a, hnf1b, hrh2, lin7a, lin7b, lin7c, lman1l, LOC100127766, LOC100486361, LOC100491227, LOC100496796, LOC100497338, LOC105948196, LOC116407702, LOC116407767, mafa, mia2, mia3, mon1a,
nagpa, oc90, otof, pdzd11, pla2g12a, pla2g12b, pla2g1b, pla2g1bl, pla2g2d, pla2g2e, pla2g3, porcn, proca1, prrt2, ptprn, ptprn2, rab10, rab10l, rab11a, rab11b, rab11b.2, rab11fip1, rab11fip2, rab11fip5, rab12,
rab13, rab15, rab23, rab25, rab27a, rab27b, rab37, rab3b, rab3c, rab3d, rab40b, rab40c, rab8a, rab8b, rasef, rims1, rims2, rims3, rims4, rph3a, rph3al, scamp1, scamp3, scamp5, scamp5.2,
sdf4, selenot, slc30a8, snap23, snap25, snap29, snapin, snca, stx1a, stx1b, stx2, stx3, stx4, stxbp1, stxbp2, stxbp3, stxbp5, stxbp5l, sv2a, sycn, sycn.3, syn1, syn2, syn3, syt1,
syt11, syt13, syt2, syt4, syt5, syt7, syt8, sytl1, sytl2, sytl4, sytl5, tango2, tango6, tmem167a, tmem79, tnfaip2, tvp23a, tvp23b, unc13a, unc13b, unc13c, vamp7, vamp8, vip, washc1,
washc3, wls, XB5845204, znf385b

GO term: secretion
The controlled release of a substance by a cell or a tissue.
Identifier: GO:0046903
Parent terms: is a transport
Child terms with annotated genes: peptide secretion (8); body fluid secretion (5); canalicular bile acid transport (1); icosanoid secretion (11); secretion by cell (135); secretion by tissue (5); acid secretion (2)
